Organism: Homo sapiens
Source: Gene Ontology annotations
Aspect: molecular function
Evidence codes: IBA biological aspect of ancestor; IDA direct assay; IEA electronic annotation

Genes annotated directly (1):
- GCDH: enables, IDA PMID:8541831; IEA; IBA

GO term: glutaryl-CoA dehydrogenase activity
Catalysis of the reaction: glutaryl-CoA + 2 H+ + oxidized [electron-transfer flavoprotein] = (2E)-butenoyl-CoA + CO2 + reduced [electron-transfer flavoprotein].
Identifier: GO:0004361
Parent terms: is a acyl-CoA dehydrogenase activity
